# N-acetyl-4-benzoquinoneimine

Organism: Homo sapiens
Source: Harmonizome dataset CTD Gene-Chemical Interactions
Set type: chemical
Association: gene-chemical associations by manual literature curation
Measurement: association by literature curation

Genes (67):
- ADARB2 (adenosine deaminase RNA specific B2 (inactive))
- ALCAM (activated leukocyte cell adhesion molecule)
- ALDH1A3 (aldehyde dehydrogenase 1 family member A3)
- SLIT2 (slit guidance ligand 2)
- FBXO39 (F-box protein 39)
- PVT1 (Pvt1 oncogene)
- MAGI2 (membrane associated guanylate kinase, WW and PDZ domain containing 2)
- KEAP1 (kelch like ECH associated protein 1)
- PCBD2 (pterin-4 alpha-carbinolamine dehydratase 2)
- SNX16 (sorting nexin 16)
- DMRT1 (doublesex and mab-3 related transcription factor 1)
- TPD52L1 (TPD52 like 1)
- IL23R (interleukin 23 receptor)
- WFDC3 (WAP four-disulfide core domain 3)
- FRK (fyn related Src family tyrosine kinase)
- NQO1 (NAD(P)H quinone dehydrogenase 1)
- LMX1A (LIM homeobox transcription factor 1 alpha)
- TMPRSS2 (transmembrane serine protease 2)
- ETNK2 (ethanolamine kinase 2)
- HDAC4 (histone deacetylase 4)
- KCNU1 (potassium calcium-activated channel subfamily U member 1)
- STAB1 (stabilin 1)
- KCNJ3 (potassium inwardly rectifying channel subfamily J member 3)
- SYNE3 (spectrin repeat containing nuclear envelope family member 3)
- MIR135A2 (microRNA 135a-2)
- GSTP1 (glutathione S-transferase pi 1)
- RPS17P5 (ribosomal protein S17 pseudogene 5)
- BPNT2 (3'(2'), 5'-bisphosphate nucleotidase 2)
- TAC1 (tachykinin precursor 1)
- DNTTIP1 (deoxynucleotidyltransferase terminal interacting protein 1)
- CD9 (CD9 molecule)
- CYP1A2 (cytochrome P450 family 1 subfamily A member 2)
- TRPA1 (transient receptor potential cation channel subfamily A member 1)
- CCDC25 (coiled-coil domain containing 25)
- NUFIP1P1 (NUFIP1 pseudogene 1)
- UBASH3A (ubiquitin associated and SH3 domain containing A)
- RAP1GAP2 (RAP1 GTPase activating protein 2)
- NEB (nebulin)
- CACNA1H (calcium voltage-gated channel subunit alpha1 H)
- VWC2 (von Willebrand factor C domain containing 2)
- RPS17P2 (ribosomal protein S17 pseudogene 2)
- HID1 (HID1 domain containing)
- MCTP1 (multiple C2 and transmembrane domain containing 1)
- CST5 (cystatin D)
- RAB3IL1 (RAB3A interacting protein like 1)
- TXNRD1 (thioredoxin reductase 1)
- CALD1 (caldesmon 1)
- C3orf38 (chromosome 3 open reading frame 38)
- CPA6 (carboxypeptidase A6)
- MTUS2 (microtubule associated scaffold protein 2)
- SPAG16 (sperm associated antigen 16)
- DSC3 (desmocollin 3)
- NFE2L2 (NFE2 like bZIP transcription factor 2)
- GPX1 (glutathione peroxidase 1)
- UBE2E2 (ubiquitin conjugating enzyme E2 E2)
- CYP2E1 (cytochrome P450 family 2 subfamily E member 1)
- SLC39A11 (solute carrier family 39 member 11)
- CYP3A4 (cytochrome P450 family 3 subfamily A member 4)
- FTH1P5 (ferritin heavy chain 1 pseudogene 5)
- NHLRC3 (NHL repeat containing 3)
- CEP44 (centrosomal protein 44)
- TOP2A (DNA topoisomerase II alpha)
- SOD1 (superoxide dismutase 1)
- SLC60A1 (solute carrier family 60 member 1)
- CYP2D6 (cytochrome P450 family 2 subfamily D member 6 (gene/pseudogene))
- LAMA4 (laminin subunit alpha 4)
- CNR1 (cannabinoid receptor 1)

Link: http://ctdbase.org/detail.go?type=chem&acc=C028473
